Gene list: TG(20:3n6/24:0/20:4(8Z,11Z,14Z,17Z))
Species: Homo sapiens
Database: Harmonizome dataset HMDB Metabolites of Enzymes
Link: http://www.hmdb.ca/metabolites/HMDB53732
Set type: metabolite
Association: protein-metabolite associations by manual literature curation
Measurement: association by literature curation

Genes (34):
- MGLL (monoglyceride lipase)
- MOGAT2 (monoacylglycerol O-acyltransferase 2)
- CPT1B (carnitine palmitoyltransferase 1B)
- PNLIP (pancreatic lipase)
- CES1 (carboxylesterase 1)
- PNLIPRP2 (pancreatic lipase related protein 2 (gene/pseudogene))
- APOA1 (apolipoprotein A1)
- LIPF (lipase F, gastric type)
- DGAT2 (diacylglycerol O-acyltransferase 2)
- CPT1A (carnitine palmitoyltransferase 1A)
- PNLIPRP1 (pancreatic lipase related protein 1)
- APOC3 (apolipoprotein C3)
- LIPE (lipase E, hormone sensitive type)
- APOE (apolipoprotein E)
- CEL (carboxyl ester lipase)
- APOB (apolipoprotein B)
- SLC27A1 (solute carrier family 27 member 1)
- DGAT1 (diacylglycerol O-acyltransferase 1)
- LPL (lipoprotein lipase)
- P4HB (prolyl 4-hydroxylase subunit beta)
- MTTP (microsomal triglyceride transfer protein)
- LIPC (lipase C, hepatic type)
- CETP (cholesteryl ester transfer protein)
- APOA5 (apolipoprotein A5)
- PLB1 (phospholipase B1)
- MOGAT3 (monoacylglycerol O-acyltransferase 3)
- PNPLA3 (patatin like domain 3, 1-acylglycerol-3-phosphate O-acyltransferase)
- PNPLA4 (patatin like domain 4, phospholipase and triacylglycerol lipase)
- APOA4 (apolipoprotein A4)
- MOGAT1 (monoacylglycerol O-acyltransferase 1)
- LIPA (lipase A, lysosomal acid type)
- CPT2 (carnitine palmitoyltransferase 2)
- LIPG (lipase G, endothelial type)
- CD36 (CD36 molecule (CD36 blood group))
